Organism: Mus musculus
Source: Enrichr library TargetScan microRNA 2017
Set type: predicted targets of a microRNA
Resource: http://www.targetscan.org/

Genes (1381):
Aadacl3, Aak1, Abat, Dcc, Abce1, Abcf2, Abhd1, Abhd2, Abi1, Abitram, Abl2, Ablim2, Acap3, Acbd5, Ace2, Ccr9, Acot13, Acot9, Acp3, Acsl4, Acsl5, Actbl2, Acvr1c, Acvrl1, Acyp2,
Adamts18, Adk, Adra1a, Adra2a, Afap1l2, Aff2, Aff3, Agl, Ago1, Agpat5, Agrn, Agxt2, Ahcy, Ak4, Ak9, Akap13, Alcam, Aldh1a3, Aldh5a1, Alg10, Alg9, Als2cl, Amer1, Ammecr1, Anapc15,
Anapc2, Angpt1, Ankfy1, Ankib1, Ankrd12, Ankrd13b, Ankrd29, Ankrd34c, Ankrd44, Ankrd6, Ano5, Ano6, Ano9, Api5, Apip, Aqp2, Aqp8, Arf6, Arfgef2, Arhgap1, Arhgap15, Arhgap39, Arhgap42, Arhgap6, Arhgef12,
Arhgef33, Arhgef37, Arid4a, Arih1, Arl8b, Arrb1, Arrdc3, Arrdc4, Arsj, Asap2, Asb4, Asph, Aspn, Asprv1, Astn1, Atf5, Atf7ip2, Atg12, Atg13, Atg4b, Atg7, Atp11c, Atp6v0d1, Atp6v1g1, Atp7b,
Atxn3, Auts2, AW554918, Azi2, Bag2, Bag4, Baz2b, Bbip1, Bche, Bcl11a, Bcl2l2, Bcl6b, Bcl7a, Bcr, Bdp1, Bend3, Bet1, Bfar, Bicd2, Bicra, Bicral, Bloc1s2, Bltp3a, Bltp3b, Bmi1,
Bmp8a, Bnc2, Bpnt2, Brix1, Btf3l4, Btg2, Btk, Btn1a1, Btrc, Bub1b, Bzw2, C10ORF105, C10ORF76, C10ORF88, C11ORF16, C11ORF57, C11ORF86, C15ORF53, C16ORF52, C16ORF54, C16ORF86, C17ORF75, C18ORF54, C1ORF21, C1ORF226,
C1ORF52, C22ORF23, C5ORF24, C5ORF51, C6ORF120, C7ORF31, C9ORF3, C9ORF47, C9ORF57, Ca13, Cacna1e, Cacul1, Cadm2, Cadps, Calcrl, Calhm1, Caml, Camta1, Capn1, Capn5, Capn6, Card14, Carhsp1, CASC10, Casd1,
Catspere1, Cbfa2t2, Cbl, Cbx5, Ccdc117, Ccdc141, Ccdc25, Ccdc28b, Ccdc62, Ccdc71l, Ccdc80, Ccdc88c, Cckbr, Ccn4, Ccne2, Ccnk, Ccnt2, Ccny, Ccr5, Ccser1, Cdc14b, Cdc42ep1, Cdc50b, Cdh9, Cdk10,
Cdk19, Cdk2ap1, Cdk5r1, Cdk6, Cdkn2c, Cdr2, Celf1, Celsr3, Cenpo, Cep44, Cep85, Cep85l, Cep97, Cfap97, Cggbp1, Chic1, Chka, Chmp2b, Chrdl1, Chst12, Chst4, Chsy1, Chuk, Cip2a, Ckap2,
Clcc1, Cldn1, Cldn2, Cldn8, Clec12b, Clec3a, Cln6, Clspn, Clstn2, Cluh, Clvs1, Clvs2, Cmklr2, Cmtm4, Cmtm6, Cmtr1, Cnksr3, Cnot4, Cnot6, Cnot6l, Cntd1, Cntnap1, Col17a1, Col19a1, Col22a1,
Col4a4, COMMD3-BMI1, Cops7a, Cpeb3, Cpeb4, Cplx1, Cpne3, Cpped1, Cpsf6, Creb1, Creb3l2, Creb5, Cripto, Crkl, Crnkl1, Crtc2, Cryl1, Csrnp3, Cst11, Ctc1, Ctcf, Ctif, Ctnnd2, Ctsh, Ctxn2,
Cul4b, Cuzd1, Cxcl9, Cxcr5, Cxcr6, Cybrd1, Cyp19a1, Cyp1b1, Cyp27b1, Cyp51, Cyth4, Dab2, Dag1, Dbx2, Dcp1a, Dcp2, Dctn5, Dcun1d2, Dcun1d5, Ddah1, Ddit4l, Ddt, Ddx21, Ddx3x, Ddx3y,
Ddx46, Dennd1b, Dennd4c, Depdc1a, Depdc7, Deptor, Dera, Desi1, Dgkb, Dhdds, Cit, Dhx36, Dhx57, Diaph1, Dido1, Dio3, Dlg1, Dlg2, Dlgap2, Dmxl1, Dna2, Dnaaf5, Dnajb12, Dnajc27, Dnajc5, Dnal1,
Dnm1l, Dnmbp, Dok6, Donson, Dop1a, Dpp10, Dpy19l4, Dqx1, Dr1, Dsg3, Dync1li2, E2f2, E2f3, E2f4, E2f7, Eaf1, Eda, Efcab14, Efna5, Ehd3, Ehf, Eif4e3, Eif5a2, Elavl3, Elavl4,
Elk4, Elmod1, Elmod2, Elovl5, Elovl7, Emid1, Eml4, Enam, Enpp6, Ep300, Epb41l5, Epha3, Epha7, Eprs1, Ereg, Erich3, Ermp1, Ern1, Ero1b, Esr1, Esrrg, Etnk1, Evi2a, Exd2, Exoc2,
Exoc4, Ezh1, F5, Fa2h, FAM133A, Fam149a, Fam3c, Fastkd2, Fat3, Fbxl17, Fbxl20, Fbxl7, Fbxo28, Fbxo42, Fbxw11, Fdxr, Fermt2, Fga, Fgf1, Fgf15, Fgfr1op2, Fhl3, Fibin, Flnc, Fmnl2,
Fmnl3, Fn3krp, Fnbp1l, Foxn2, Foxn3, Foxp3, Frmpd4, Fryl, Fsd1l, Fshb, Fxyd6, Fyttd1, Fzd4, Gab1, Gab2, Gabpa, Gabra1, Gabra2, Gal3st3, Galk2, Galnt16, Galnt4, Garin2, Gas2, Gas7,
Gata3, Gbf1, Gbp2b, Gbp3, Gcnt2, Gdap1, Gdap2, Gdf2, Gdpd1, Gemin8, Gen1, Gfra1, Gfra4, Ggt5, Gins4, Git2, Gja1, Gja5, Glce, Glis3, Glra2, Gls, Gm13377, Gmfb, Gmpr2,
Gna13, Gnat1, Gnb4, Gnb5, Golt1b, Gpat4, Gpatch3, Gpc6, Gpcpd1, Gphb5, Gpr173, Gpr55, Gprc5c, Gprin1, Gpx5, Gramd1c, Gramd2b, Gria3, Grin2a, Grk6, Grm1, Gsk3b, Gtf3c2, Gtf3c4, Gucy1a1,
H2aj, H6pd, Hace1, Hadhb, Hal, Hapln1, Hapln4, Haus6, Hdx, Heca, Helz2, Hemk1, Herc3, Hif3a, Hint1, Hipk1, Hipk2, HLA-DOA, Hmga2, Hmgb3, Hmgcl, Hmgn2, Hmgn2-ps1, Hmgn5, Hmox2,
Hnmt, Hnrnpa0, Hnrnpa3, Hnrnph3, Hnrnpul2, Cpd, Hook3, Hoxa1, Hoxa10, Hoxa3, Hoxc13, Hoxd1, Hpcal1, Hpse2, Hs2st1, Hs6st1, Hsd17b10, Hspa13, Hspa5, Hspe1, Hus1, Hydin, Icam1, Ice2, Icos,
Ifi35, Ifit2, Ifna1, Ift54, Igf1, Igf1r, Igf2, Igfbp5, Igsf1, Igsf11, Ikzf2, Il17d, Il17ra, Il17rd, Il27, Il2ra, Il6, Il6st, Ina, Ing5, Inka2, Insl6, Ints14, Ip6k1, Ipmk,
Iqcf3, Iqcj, Irf2bpl, Irx1, Itgb1, Itih2, Itih5, Itm2b, Itpkb, Itprid1, Itprid2, Itpripl2, Itsn2, Ivd, Jak1, Jazf1, Jmy, Josd1, Kat2b, Katnal1, Kcna4, Kcnc2, Kcnj14, Kcnj16, Kcnj3,
Kcnj9, Kcnk10, Kcnk5, Kcnma1, Kcnn3, Kcnq3, Kcnq4, Kcnq5, Kcnt2, Kctd5, Kctd9, Kdelr3, Khdrbs1, Khdrbs2, KIAA0355, Kif1c, Kif21b, Kif3a, Kif3b, Kif5b, Kif6, Kitl, Klf10, Klf4, Klf5,
Klf8, Klhdc7b, Klhl12, Klhl20, Klhl32, Klhl6, KLK2, Klkb1, Klrg1, Kmt5b, Kpna1, Kpna4, Kpna6, Kprp, Kremen1, Krt28, Krt40, Krt82, Krtap24-1, L2hgdh, L3mbtl3, Lamc1, Lamp2, Lamtor4, Lancl1,
Laptm4b, Nrl, Ldah, Letmd1, Lgals8, Lgr4, Lhfpl3, Lifr, Lima1, Limk2, Lin9, LINC00598, Lman2l, Loxl4, Lpcat2, Lpin1, Lpp, Lrat, Lratd2, Lrrn4, Lrp2, Lrp2bp, Lrp6, Lrrc1, Lrrc19,
Lrrc3, Lrrc51, Lrrc55, Lrrc59, Lrrc75a, Lrrc8b, Lrrk1, Lrrtm2, Lrrtm3, Ltbp2, Luc7l, Luc7l2, Lypd6, M6pr, Macroh2a2, Madd, Mamdc2, Man2a2, Manbal, Map2k4, Map3k2, Map3k7cl, Map4k4, Map9, Mapk1,
Mapk11, Mapk12, Mapk9, Mapkapk2, Ebf3, Marcks, Mark2, Marveld1, Matn2, Mbnl2, Mbtps2, Mcfd2, Mcm10, Mcph1, Mctp2, Mcur1, Mdc1, Mdfic, Mdga2, Mecp2, Med22, Mef2c, Meiob, Meioc, Mesd,
Metap1, Mettl25, Mettl8, Mettl9, Mex3c, Mfn1, Mib1, Mief1, Mims1, Mip, Mitf, Mkln1, Mlf2, Mllt1, Mlxip, Mmp13, Mmp15, Mn1, Mob3b, Mobp, Mon1b, Moxd1, Mpp7, Mpv17l, Mpzl1,
Mpzl2, Mrap2, Mras, Mrc2, Mri1, Mrpl35, Mrps18a, Mrrf, Mms19, Ms4a1, Ms4a8a, Msl1, Msmo1, Msn, mt-Tp, Mtmr10, Mtpn, Mtus2, Myf5, Mynn, Mypop, Myrf, N4bp3, Naa38, Nanos1,
Nap1l1, Nap1l2, Nav1, Ndel1, Ndnf, Ndor1, Necab1, Nedd4l, Nell2, Neurl1b, Neurod1, Neurod4, Nexmif, Nf1, Nf2, Nfat5, Nfatc4, Nfib, Nkain1, Nkain4, Nkd1, Nkx2-9, Nmnat2, Nodal, Nolc1,
Nos1ap, Nos3, Notch1, Notch3, Nox4, Npat, Npy1r, Nr3c1, Nr4a3, Nrcam, Nsd2, Nsd3, Nsf, NT5C1B-RDH14, Ntrk2, Nudt13, Nup153, Nup210l, Nyx, Oaz2, Odad2, Oga, Ogn, Ogt, Olfml1,
Opcml, Oprl1, Oprm1, Osbp2, Osbpl2, Osbpl6, Osm, Ostf1, Otud4, Oxsr1, P2rx4, P2rx5, Pak2, Pan3, Pag1, Pappa2, Pard3, Parm1, Parp8, Patl2, Paxip1, PBOV1, Pbrm1, Pbx3, Pcdhb16,
Pcdhb9, Pcgf6, Pcp4l1, Pde3b, Pde4b, Pde7a, Pde7b, Pde8b, Pdgfd, Pdia6, Pdpk1, Pdss1, Pdzrn3, Peak1, Peg10, Peg3, Perp, Pex11g, Pex26, Pex3, Pf4, PF4V1, Pfkfb2, Pfkfb3, Pgm2l1,
Pgrmc2, Phc1, Pheta2, Phf13, Phf5a, Phf6, Phlda1, Phlpp1, Phlpp2, Phox2b, Pi15, Pi4k2b, Pi4kb, Pias3, Pigh, Pik3c2a, Pin4, Pip4k2c, Pitpnc1, Pkd1l1, Pknox2, Pla2g3, Plaat5, PLAC4, Plat,
Plcb3, Plcxd3, Plec, Plekha6, Plekhg7-ps1, Plekho2, Pnma1, Pnma8a, POC1B-GALNT4, Podxl, Pofut1, Pogk, Polr1a, Polr1d, Polr1f, Pou2f1, Ppara, Ppard, Ppargc1b, Ppef2, Ppil2, Ppm1e, Ppp1r18, Ppp1r2, Ppp1r3c,
Ppp1r9b, Ppp6c, Ppt1, Prdm16, Prex1, Prg4, Prkaa2, Prkacb, Prkca, Prkd1, Prkra, Pros1, Prpf38b, Prpf4b, Prps2, Prtg, Prtn3, Psapl1, Psd3, Psd4, Pspc1, Pter, Ptger3, Ptp4a1, Ptpmt1,
Ptpn11, Ptpn14, Ptprc, Pttg1ip, Pura, Pwp1, Pwwp2a, Pwwp3b, Pxn, Qki, Qsox2, Rab11fip2, Rab11fip4, Rab12, Rab15, Rab27b, Rab31, Rab3c, Rab5a, Rabl3, Rangap1, Rap1a, Rap1gds1, Rap2a, Rapgef5,
Rasgrf1, Rasl10a, Rasl10b, Rasl11b, Rassf5, Rbbp9, Rbl2, Rbm18, Rbm22, Rbm24, Rbm33, Rbm47, Rbmx2, Rc3h1, Rcor1, Rdh14, Pan2, Reep4, Rest, Rffl, Rfk, Rflnb, Rgs7bp, Rhoj, Rhpn2, Rimbp2,
Rimkla, Rnaseh1, Rnd1, Rnd2, Rnf125, Rnf135, Rnf138, Rnf139, Rnf149, Rnf170, Rnf180, Rnf4, Rnf40, Robo1, Rora, Rpa1, Rpgrip1l, Rprd2, Rps5, Rps6ka6, Rrm2b, Rsu1, Rtp4, Rufy2, Rundc1,
Rundc3b, Runx1t1, Runx2, S1pr2, Samd12, Samd3, Samd4, Sanbr, Sarm1, Scamp1, Scara5, Scml4, Scn3a, Scn4a, Sdk2, Sec14l4, Sec22c, Sec24d, Sec61a2, Sec62, Selenoi, Selenot, Sema3a, Sema4d, Sema5a,
Sema6a, Sephs1, Sepsecs, Serinc5, Serp1, Serpinb9, Sertad2, Sertm1, Setx, Sf3a1, Sf3a3, Sf3b3, Sfmbt1, Sgip1, Sh3glb1, Sh3rf2, Shisa6, Shisa9, Shisal1, Shroom3, Shroom4, Sike1, Sirpa, Sirt1, Six1,
Six6, Ska1, Skap2, Slc12a6, Slc12a8, Slc16a3, Rfc1, Slc1a1, Slc1a2, Slc1a3, Slc22a7, Slc24a2, Slc24a4, Slc25a36, Slc25a40, Slc26a2, Slc26a7, Slc2a2, Slc30a1, Slc35b4, Slc35d1, Slc35h1, Slc36a1, Slc38a1, Slc38a2,
Slc39a9, Slc41a1, Slc43a2, Slc44a2, Slc46a1, Slc46a2, Slc4a11, Slc5a3, Slc6a14, Slc6a15, Slc6a17, Slc72a1, Slc7a2, Slc7a6, Slc7a8, SLCO1A2, Slk, Slmap, Smap2, Smc5, Smchd1, Smim12, Smyd1, Snapc4, Snn,
Sntb1, Sntb2, Snx1, Snx13, Snx24, Snx30, Sos1, Sowahd, Sox10, Sox18, Sox8, Sox9, Sp1, Sp4, Sp6, Spag11b, Spag8, Spesp1, Sphk2, Sphkap, Spire1, Spmip8, Spock1, Spock2, Spopl,
Spr, Spred1, Spred2, Sprn, Spry3, Sptbn1, Sptlc2, Srd5a1, Srd5a3, Srek1ip1, Srf, Srpra, Srr, Srsf2, Ss18l1, Sspn, Sstr1, Ssx2ip, St8sia1, St8sia2, Stam2, Stard13, Steap2, Stk11ip, Stk26,
Stk3, Stk39, Stk4, Stmn2, Stn1, Stom, Stx18, Sub1, Suclg2, Sucnr1, Suco, Sulf1, Sult1b1, Supt3, Susd4, Susd5, Susd6, Sv2b, Sycp1, Sync, Syndig1l, Synpo2, Syp, Syt10, Syt2,
Syt6, Szrd1, Tada1, Tafa5, Tanc2, Tardbp, Tbc1d20, Tbc1d25, Tbcel, Tbk1, Tbl1xr1, Tbx5, Tceal1, Tcf12, Tcf3, Tcf4, Tcf7, Tdg, Tent5a, Terf2, Tes, Tet2, Tex261, Tex264, Tgds,
Tgfbr3, Tgif2, Tgoln2, Thap2, Thap6, Thnsl2, Thrb, Thsd4, Tigit, Timm8a1, Tk1, Tlcd4, Tln2, Tlr4, Tmbim6, Tmcc1, Tmcc3, Tmed5, Tmem154, Tmem169, Tmem170b, Tmem201, Tmem209, Tmem237, Tmem242,
Tmem26, Tmem263, Tmem47, Tmem64, Tmod2, Tmod3, Tmprss2, Tmtc1, Tnfsf13, Tnfsf15, Tnfsf4, Tnfsfm13, Tnpo1, Tnrc6b, Tollip, Topbp1, Tor1aip2, Tor1b, TP53I3, TP63, TPD52L3, Tppp3, Tpr, Tprg1, Traf6,
Trak2, Trhde, Trib1, Trim13, Trim23, Trim34a, Trim58, TRIM6-TRIM34, Trim62, Trim71, Trip11, Trmt10b, Trmt61a, Trmt9b, Tshz2, Tspan9, Tspyl1, Ttbk2, Ttc14, Ttc19, Ttc33, Ttc4, Ttyh3, Txlna, Txn2,
Ube2g1, Ube2k, Ube2l6, Ube2q2, Ube2w, Ubfd1, Ubl4b, Ublcp1, Ubn1, Ubn2, Ubqln1, Ubr7, Uck1, Uck2, Ucp3, Unc5c, Unc93b1, Upk1b, Usp13, Usp29, Usp32, Usp45, Usp46, USP6, Usp6nl,
Uxs1, Vamp2, Vamp3, Vapb, Vash1, Vbp1, Veph1, Vhl, Virma, Vps36, Vps53, Vps9d1, Vsig2, Vwa5b1, Wasl, Wdfy1, Wdfy2, Wdr35, Wdr7, Wdr72, Wipf1, Wipf3, Wnk3, Wscd1, Xiap,
Xpr1, Xrra1, Yaf2, Ydjc, Yes1, Yipf3, Yipf4, Ykt6, Ylpm1, Yod1, Ypel5, Ythdf3, Ywhab, Zbtb10, Zbtb34, Zbtb41, Zbtb42, Zbtb43, Zbtb44, Zbtb46, Zbtb8b, Zc3h18, Zc4h2, Zcchc24, Zdhhc12,
Zdhhc15, Zeb2, Zfp106, Zfp217, Zfp24, Zfp287, Zfp3, Zfp488, Zfp518a, Zfp654, Zfp704, Zfyve16, Zgpat, Zhx3, Zkscan1, Zmat5, ZNF275, ZNF398, ZNF444, ZNF449, ZNF454, ZNF831, Znrf3, Zscan22, Zscan29,
Zxdc, Zyg11b, Zzef1, Zzz3

Gene set: mmu-miR-1948
